establishment or maintenance of actin cytoskeleton polarity
Aspergillus nidulans FGSC A4, Gene Ontology annotations

Any cellular process that results in the specification, formation or maintenance of polarized actin-based cytoskeletal structures.

Identifier: GO:0030950
Parent terms: is a actin cytoskeleton organization; is a establishment or maintenance of cytoskeleton polarity
Aspect: biological process
Evidence codes: IBA biological aspect of ancestor; IEA electronic annotation

Genes annotated directly (1):
- ANIA_01099 (protein phosphatase regulator BUD14): involved in, IBA

Genes annotated directly: involved in, IEA (5):
- ANIA_01335 (WD40 repeat domain-containing protein)
- ANIA_05529 (serine/threonine protein kinase CBK1)
- kin1 (protein kin1)
- rho2 (putative Rho GTPase Rho 2)
- rho3 (Rho family GTPase RHO3)
